codes
Homo sapiens, Harmonizome dataset GeneRIF Biological Term Annotations

Set type: biological term
Association: gene-biological term associations from literature-supported statements describing functions of genes
Measurement: association by literature curation

Genes (42):
- ABCB4 (ATP binding cassette subfamily B member 4)
- AGTRAP (angiotensin II receptor associated protein)
- AMFR (autocrine motility factor receptor)
- BCAS2 (BCAS2 pre-mRNA processing factor)
- BCR (BCR activator of RhoGEF and GTPase)
- CYP19A1 (cytochrome P450 family 19 subfamily A member 1)
- CYP2C9 (cytochrome P450 family 2 subfamily C member 9)
- DDI2 (DDI proteasomal shuttling factor 2)
- EPM2A (EPM2A glucan phosphatase, laforin)
- ERAP2 (endoplasmic reticulum aminopeptidase 2)
- FABP2 (fatty acid binding protein 2)
- FOXP2 (forkhead box P2)
- FRZB (frizzled related protein)
- GHR (growth hormone receptor)
- GP1BA (glycoprotein Ib platelet subunit alpha)
- HLA-DRB4 (major histocompatibility complex, class II, DR beta 4)
- JAK2 (Janus kinase 2)
- JMJD1C (jumonji domain containing 1C)
- KCNN4 (potassium calcium-activated channel subfamily N member 4)
- KIR2DS5 (killer cell immunoglobulin like receptor, two Ig domains and short cytoplasmic tail 5)
- LYZL2 (lysozyme like 2)
- NPR1 (natriuretic peptide receptor 1)
- NPTXR (neuronal pentraxin receptor)
- PAK3 (p21 (RAC1) activated kinase 3)
- PATL1 (PAT1 homolog 1, processing body mRNA decay factor)
- PEX7 (peroxisomal biogenesis factor 7)
- PLAU (plasminogen activator, urokinase)
- SCN5A (sodium voltage-gated channel alpha subunit 5)
- SERPINA5 (serpin family A member 5)
- SHANK3 (SH3 and multiple ankyrin repeat domains 3)
- SLC25A4 (solute carrier family 25 member 4)
- SLC4A1 (solute carrier family 4 member 1 (Diego blood group))
- SLC5A1 (solute carrier family 5 member 1)
- SMOC1 (SPARC related modular calcium binding 1)
- SNAP29 (synaptosome associated protein 29)
- SRD5A2 (steroid 5 alpha-reductase 2)
- TRPC2 (transient receptor potential cation channel subfamily C member 2 (pseudogene))
- TSC1 (TSC complex subunit 1)
- TSC2 (TSC complex subunit 2)
- TTN (titin)
- USP6 (ubiquitin specific peptidase 6)
- ZIC3 (Zic family zinc finger 3)
